Relations of Homo sapiens UBALD2 in MSigDB transcription factor motif sets, through Pathway Commons

UBALD2 has its expression controlled by AR; CBFA2T2; CBFA2T3; CEBPD; DBP; E2F1; ETS1; FOXA1; HNF1A; JUN; LEF1; MEF2A; PAX6; PDX1; REPIN1; RUNX1; SP1; SPI1; TFAP4; ZBTB14; ZIC2.